Disease: progressive myoclonus epilepsy 10
Species: Rattus norvegicus
Database: Rat Genome Database disease ontology annotations
Description: A progressive myoclonus epilepsy characterized by onset of progressive myoclonus, ataxia, spasticity, dysarthria, and cognitive decline in the first decade of life that has material basis in homozygous or compoud heterozygous mutation in the PRDM8 gene on chromosome 4q21.21.
Identifier: DOID:0111445
Synonyms: early-onset Lafora body disease; EPM10; progressive myoclonic epilepsy 10
Parent terms: is a autosomal recessive disease; is a progressive myoclonus epilepsy
Evidence codes: ISO sequence orthology

Genes annotated directly (1):
- Prdm8 (PR/SET domain 8): ISO from OMIM; ISO from ClinVar PMID:25741868
